Organism: Bos taurus
Source: Gene Ontology annotations
Aspect: biological process
Evidence codes: IEA electronic annotation

Genes annotated directly (1):
- PHOX2B (paired like homeobox 2B): involved in, IEA

Further genes annotated to more specific terms (20):
- EDNRA (endothelin receptor type A)
- INSM1 (INSM transcriptional repressor 1)
- NRP2 (neuropilin 2)
- EGR2 (early growth response 2)
- PLXNA4 (plexin A4)
- PLXNA3 (plexin A3)
- SOX10 (SRY-box transcription factor 10)
- ASCL1 (achaete-scute family bHLH transcription factor 1)
- SOX8 (SRY-box transcription factor 8)
- GATA3 (GATA binding protein 3)
- CTNNB1 (catenin beta 1)
- EDNRB (endothelin receptor type B)
- TFAP2A (transcription factor AP-2 alpha)
- NTRK1 (neurotrophic receptor tyrosine kinase 1)
- SLC6A4 (solute carrier family 6 member 4)
- PHOX2A (paired like homeobox 2A)
- KIF26A (kinesin family member 26A)
- FN1 (fibronectin 1)
- PHACTR4 (phosphatase and actin regulator 4)
- SEMA3A (semaphorin 3A)

GO term: autonomic nervous system development
The process whose specific outcome is the progression of the autonomic nervous system over time, from its formation to the mature structure. The autonomic nervous system is composed of neurons that are not under conscious control, and is comprised of two antagonistic components, the sympathetic and parasympathetic nervous systems. The autonomic nervous system regulates key functions including the activity of the cardiac (heart) muscle, smooth muscles (e.g. of the gut), and glands.
Identifier: GO:0048483
Parent terms: is a system development; is a animal gross anatomical part developmental process; part of nervous system development
Child terms with annotated genes: enteric nervous system development (9); sympathetic nervous system development (8); parasympathetic nervous system development (7); neural crest cell migration involved in autonomic nervous system development (4)
